# Brown eWAT+

Organism: Homo sapiens
Source: Enrichr library Enrichr Users Contributed Lists 2020
Set type: gene lists contributed by users
Resource: https://maayanlab.cloud/Enrichr

Genes (579):
LETMD1, COX7A2P2, ABCD3, IFI27L1, FUOM, METTL22, COA7, RILP, RMND1, CNTNAP1, GSTO1, L2HGDH, PDSS1, GRPEL1, ATPAF2, HK2, SLC25A51, AK4, IDH3B, NDUFV2, GNAO1, ACOT13, SMIM20, MRPL35, P2RX5,
CIDEB, ATAD3A, STRADB, HSPD1, CISD1, DHRS4L2, TYSND1, PLBD1, CISD3, UQCRH, NDUFAB1, TIMM13, BCKDK, APOOL, UQCRC1, MRPL46, ACTR6, PGK1, SRXN1, MFN1, SHMT1, ALKBH7, AKR1B10, ASPG, TMED5,
VGLL4, UQCRFS1, ADCY3, NDUFA13, CISH, OXA1L, SLC25A19, MAL2, MME, UQCRFS1P1, CPT2, NDUFB3, KGD4, TMEM242, AKAP1, EHHADH, PIM1, HSPE1, TUFM, NDUFB2, FARS2, APOC1, ENDOG, ACAD11, ACOT11,
NUDT15, VDR, COX7A2L, NDUFA6, UQCR11, CLPP, MRPL16, SCRN2, FBXO44, CYP2U1, NOLC1, UQCRQ, COL11A2, COX7C, IL15RA, DLD, TADA2B, TMEM70, CAMK2A, SDHC, TOB1, UQCR10, MRPL21, DNAJC15, METTL15,
AIFM1, CXCR2, SDHD, GNL3, PTCD3, SNRNP25, MRPL9, ENTPD5, MRPL34, MORN1, MRPS2, LMOD3, MPZL2, SCO1, MRPS9, MLYCD, FXN, ACO2, FABP3, LDHB, NDUFAF1, NDUFB6, COX5B, MSRB2, PDE7B,
ALAS2, TSTD3P, NDUFS7, CD274, KCNK3, ACSL3, HPDL, SLC16A1, NDUFA12, ACAA2, OCIAD2, ACADL, PDK2, AK4P3, GPD1, MREG, NDUFS8, MRPS16, IFI27L2, MDH2, PEX6, SLC25A42, UCK1, TUBA8, CRAT,
YARS2, PET100, PDHA1, MMD2, DAGLA, ACOX2, EGLN3, NDUFC2-KCTD14, GPX8, TMEM37, SPATA17, NSUN4, TIMMDC1, ISCA1, RFC4, HOXA4, SLC7A6, NADK2, TIMCC, UCP3, ACADM, USP2, RDH13, PDSS2, FASTK,
NDUFA8, ELOVL3, RTN4IP1, ACAD10, LTBP2, NDUFS4, PTGR2, AARS2, MB, TNNC1, SPAG4, ACSF2, MIF, PGLS, CRLS1, MIMS1, TMEM253, NR4A1, STOM, FRAT1, SUCLG1, POC1A, PPTC7, NDUFB8, NDUFAF2,
NR2F6, PGAM4, RMDN1, SOD2, TIMM10, FAHD1, MRPL3, UQCRB, CSRNP1, IFI27, STOML2, EFR3B, GRAMD1C, PDHB, HADHB, VWA8, COQ3, UCHL3, MRPL4, ACTA1, TKT, NDUFB11, GCDH, PDP2, FOXRED1,
UBE2F, COX10, DECR1, MRPL47, RANGRF, CSPG5, GFM1, COQ9, SAMM50, AFG3L2, MRPS31, MIPEP, ANGPTL1, URGCP, COQ7, GAS2, KCTD1, RMDN3, PANK1, WDR73, LMF1, PPA2, TIMM23B, MRPL38, ZSWIM7,
HAGH, QRSL1, EGR1, IGSF21, ETFA, DHRS4L1, LCMT2, PPARA, SLC25A52, PKM, SNCA, CYC1, SEC14L4, DLST, CLP1, CCDC51, FDX1, AGL, SDHA, COX7A1, KLHL25, CCDC3, MIEF2, SLC25A20, PLEKHH3,
APOLD1, ETFDH, DHRS11, STAU2, MMAA, NDUFS6, NAP1L5, CSRP2, CYCS, UQCRHL, NDUFB4, MRPL51, TIMM9, DHRS7B, CGNL1, GSS, MTX2, GPD2, TECTB, CPT1B, SLC16A2, GMPR, TOMM5, NDUFC2, AUH,
GMPS, SLC25A34, NDUFB5, MYH7B, PHOSPHO1, TACO1, NDUFC1, PPP1R3B, ACACB, ATAD3C, TMEM79, ADTRP, ETFB, ABHD6, HADH, UQCC1, PDK4, PPP1R3A, LETM1, COA5, COQ4, MRPS27, ISCA2, DNAJC28, ABCB8,
DIO2, TMEM14C, ASPNAT, MRPS23, PHB2, BRI3BP, SLC6A6, PARM1, NDUFB9, FBP2, DPYSL4, STARD7, HSPA9, ATF3, SDSL, CMC2, MRPS18B, ITPK1, COX6B1, COX6B2, COX6A2, KHDRBS3, MRPL53, ESRRG, PYURF,
COX5A, COL27A1, CNST, PWWP2B, OPA1, NDUFB10, HDHD3, PAM16, POLDIP2, NFIL3, CCDC18, XRCC6, IBA57, CXCL10, ACADVL, RAD51C, NRG4, HEMK1, COX14, SEPHS2, SLC25A48, SYNGR1, HADHA, ECI1, UQCRC2,
IDH3A, MRPS5, CEND1, PROB1, SUCLA2, HDHD2, PPARGC1B, COX7A2, OPLAH, SBK1, MEX3A, NDUFS2, COX6A1, ST6GALNAC6, NDUFV1, TMEM14EP, TINAG, MRS2, CIDEA, CBX4, SLC47A1, APOO, IL1RN, ACAT1, DHRS4,
GYS2, ATAD3B, MRPL42, MICU3, MRPL2, DOCK8, ITPKA, SPATA22, TIMM23, ELOVL6, LURAP1, TMEM14B, TRMT2B, DNPH1, ENO1, IMPA2, SDHAF1, PTGES2, GMNN, AMACR, STBD1, BOLA3, AK1, PTCD2, JUNB,
UCP1, ACADS, CACYBP, ENC1, NOP2, NUDT8, PALD1, MTG1, MTIF2, NDUFA5, PGAM1, DDO, TRMT10C, PFKL, MPPE1, HIBCH, ALPL, RASL12, SLC2A5, NDUFB7, TUBA4A, SLC47A2, CHD3, TXNRD2, BHLHE40,
CHRNB2, TMEM147, COX7B, DDHD2, TXN2, ACSM3, IMMT, MVB12A, MRPL12, ACAT2, MACROD1, GRSF1, NDUFA11, SCN1B, RSAD2, NDUFS5, MARS2, PPP1R3C, PYGL, RETSAT, TIMM17A, SIRT5, SLC25A11, COQ5, CS,
NDUFAF5, CBR4, NDUFS1, NDUFA9, LRPPRC, RARB, F2R, CEBPB, GADD45GIP1, DECR2, TRAF4, NDUFAF4, ADRA1A, GHITM, COX4I1, FASTKD1, ACSF3, CCNO, CHCHD10, NIPSNAP1, COQ10B, GTF2IRD1, PFKM, SUPV3L1, COXFA4,
PPCS, GOT1, TOMM40, TFB2M, GADD45G, POLN, BAG2, ZRANB3, CBR1, PDHX, LYRM7, NDUFAF6, NDUFS3, MTFP1, PRDX3, HSDL2, FAM185A, LZIC, COL12A1, ECSIT, FASTKD4, CHCHD4, C1QBP, ECHS1, SDHB,
ANKRD9, RGS2, POP5, LIPT1, ESRRA, CRY1, CHCHD3, MRPL13, MRPL30, DNAJA3, EGR3, CLSTN3, SUCLG2, RAP1GAP, DLAT, METTL15P1, KCNAB3, TIMM44, LIPG, PLIN2, ALDOC, MRPL19, COQ10A, TMEM14DP, DNAJC11,
COX17, HCCS, CENPA, COQ6, SRL, LDB3, MTO1, PPIF, HAPLN4, SLC25A33, PLEKHG6, OXNAD1, MRPL18, NDUFA10, MRPL39, PDE4D, AGPAT3, OTOP1, NDUFV3, HSF4, PLIN5, MMACHC, DNAJB3P, MRPS35, MRPL15,
NUDT12, OGDH, AKR1B15, LRRC9
